Organism: Homo sapiens
Source: Gene Ontology annotations
Aspect: biological process
Evidence codes: IDA direct assay; IEA electronic annotation; IMP mutant phenotype; ISS sequence or structural similarity

Genes annotated directly (3):
- GSN (gelsolin): involved in, IMP PMID:19666531; ISS; IEA
- SCIN (scinderin): involved in, IMP PMID:19666531; IEA
- VIL1 (villin 1): involved in, IDA PMID:16921170; IDA PMID:17182858; IDA PMID:19808673

Further genes annotated to more specific terms (24):
CAPZB, CAPZA2, CAPG, AVIL, TWF2, VILL, ADD2, RDX, TRIOBP, ADD3, TMOD1, CAPZA1, TMOD2, LMOD1, LMOD2, TMOD4, LMOD3, FLII, TMOD3, SVIL, TWF1, EPS8, CAPZA3, ADD1

GO term: actin filament capping
The binding of a protein or protein complex to the end of an actin filament, thus preventing the addition, exchange or removal of further actin subunits.
Identifier: GO:0051693
Parent terms: is a negative regulation of actin filament depolymerization; is a negative regulation of actin filament polymerization
Child terms with annotated genes: barbed-end actin filament capping (20); pointed-end actin filament capping (7)
